Gene group: Ch-nh2 oxidoreductases, nad or nadp as acceptor (OXRCHNH2NAD)
Species: Drosophila melanogaster
Database: FlyBase gene groups
Identifier: FBgg0000995
Parent terms: subgroup of Ch-nh2 group oxidoreductases (OXRCHNH2)

Members (3):
- Gdh (Glutamate dehydrogenase)
- bb8 (big bubble 8)
- CG9674 (uncharacterized protein)
